myelodysplastic syndrome
Danio rerio, Alliance of Genome Resources disease annotations

A bone marrow cancer that is characterized by under production of white blood cells, red blood cells and platelets.

Identifier: DOID:0050908
Synonyms: dysmyelopoietic syndrome; dysmyelopoietic syndromes; hematopoetic myelodysplasia; hematopoetic myelodysplasias; MDS; myelodysplastic syndromes
Parent terms: is a syndrome; is a bone marrow cancer
Child terms with annotated genes: paroxysmal nocturnal hemoglobinuria (21); AMED syndrome (1); alpha-thalassemia myelodysplasia syndrome (1); Refractory Anemia (14)
Evidence codes: IEA electronic annotation; TAS traceable author statement

Associated genes (86):
- bcl2l10 (BCL2 like 10): implicated via orthology, IEA based on BCL2L10 (Hsa)
- mhc1zba (major histocompatibility complex class I ZBA): implicated via orthology, IEA based on HFE (Hsa)
- csf3r (colony stimulating factor 3 receptor): marker via orthology, IEA based on CSF3R (Hsa) | implicated via orthology, IEA based on CSF3R (Hsa)
- dnmt3aa (DNA methyltransferase 3 alpha a): implicated via orthology, IEA based on DNMT3A (Hsa)
- gata1a (GATA binding protein 1a): marker via orthology, IEA based on GATA1 (Hsa) | implicated via orthology, IEA based on Gata1 (Mmu)
- ddx42 (DEAD-box helicase 42): marker via orthology, IEA based on DDX42 (Hsa)
- nqo1 (NAD(P)H dehydrogenase, quinone 1): implicated via orthology, IEA based on NQO1 (Hsa)
- rps14 (ribosomal protein S14): implicated, TAS (zf3737) PMID:34432872
- zfpm2b (zinc finger protein, FOG family member 2b): implicated via orthology, IEA based on ZFPM2 (Hsa)
- sf3b1 (splicing factor 3b, subunit 1): implicated via orthology, IEA based on SF3B1 (Hsa), Sf3b1 (Mmu)
- itgb3a (integrin subunit beta 3a): marker via orthology, IEA based on ITGB3 (Hsa)
- mhc1zja (major histocompatibility complex class I ZJA): implicated via orthology, IEA based on HFE (Hsa)
- xrcc1 (X-ray repair complementing 1): implicated via orthology, IEA based on XRCC1 (Hsa)
- polg (polymerase (DNA directed), gamma): implicated via orthology, IEA based on Polg (Mmu)
- ercc2 (ERCC excision repair 2, TFIIH core complex helicase subunit): implicated via orthology, IEA based on ERCC2 (Hsa)
- tnfb (tumor necrosis factor b (TNF superfamily, member 2)): marker via orthology, IEA based on TNF (Hsa)
- itgb3b (integrin subunit beta 3b): marker via orthology, IEA based on ITGB3 (Hsa)
- etv6 (ETS variant transcription factor 6): implicated via orthology, IEA based on ETV6 (Hsa)
- mhc1uba (major histocompatibility complex class I UBA): implicated via orthology, IEA based on HFE (Hsa)
- gata1b (GATA binding protein 1b): marker via orthology, IEA based on GATA1 (Hsa) | implicated via orthology, IEA based on Gata1 (Mmu)
- cdkn1ba (cyclin dependent kinase inhibitor 1Ba): implicated via orthology, IEA based on CDKN1B (Hsa)
- nras (NRAS proto-oncogene, GTPase): implicated via orthology, IEA based on NRAS (Hsa)
- cdkn1bb (cyclin dependent kinase inhibitor 1Bb): implicated via orthology, IEA based on CDKN1B (Hsa)
- macroh2a1 (macroH2A.1 histone): implicated via orthology, IEA based on Macroh2a1 (Mmu)
- gnb1b (G protein subunit beta 1b): implicated via orthology, IEA based on GNB1 (Hsa)
- gstp1.1 (glutathione S-transferase pi 1.1): implicated via orthology, IEA based on GSTP1 (Hsa)
- gstm.1 (glutathione S-transferase mu, tandem duplicate 1): implicated via orthology, IEA based on GSTM1 (Hsa)
- si:dkey-219e21.2 (si:dkey-219e21.2): implicated via orthology, IEA based on MEFV (Hsa)
- si:ch73-54f23.4 (si:ch73-54f23.4): implicated via orthology, IEA based on MEFV (Hsa)
- il1b (interleukin 1, beta): marker via orthology, IEA based on IL1B (Hsa)
- gfi1aa (growth factor independent 1A transcription repressor a): marker via orthology, IEA based on GFI1 (Hsa) | implicated, TAS (szy5) PMID:34373913
- mhc1zfa (major histocompatibility complex class I ZFA): implicated via orthology, IEA based on HFE (Hsa)
- dnmt3ab (DNA methyltransferase 3 alpha b): implicated via orthology, IEA based on DNMT3A (Hsa)
- srsf11 (serine and arginine rich splicing factor 11): marker via orthology, IEA based on SRSF11 (Hsa)
- cd40 (CD40 molecule, TNF receptor superfamily member 5): marker via orthology, IEA based on CD40 (Hsa)
- srsf2b (serine and arginine rich splicing factor 2b): implicated via orthology, IEA based on SRSF2 (Hsa), Srsf2 (Mmu)
- rap1gapa (RAP1 GTPase activating protein a): marker via orthology, IEA based on RAP1GAP (Hsa)
- idh1 (isocitrate dehydrogenase (NADP(+)) 1): implicated via orthology, IEA based on IDH1 (Hsa)
- srsf2a (serine and arginine rich splicing factor 2a): implicated via orthology, IEA based on SRSF2 (Hsa), Srsf2 (Mmu)
- bap1 (BRCA1 associated deubiquitinase 1): implicated via orthology, IEA based on Bap1 (Mmu)
- mhc1zea (major histocompatibility complex class I ZEA): implicated via orthology, IEA based on HFE (Hsa)
- rap1gapb (RAP1 GTPase activating protein b): marker via orthology, IEA based on RAP1GAP (Hsa)
- gfi1ab (growth factor independent 1A transcription repressor b): marker via orthology, IEA based on GFI1 (Hsa)
- kdm1a (lysine demethylase 1a): implicated, TAS PMID:34373913
- faslg (Fas ligand (TNF superfamily, member 6)): marker via orthology, IEA based on FASLG (Hsa)
- gata2a (GATA binding protein 2a): implicated via orthology, IEA based on GATA2 (Hsa) | marker via orthology, IEA based on GATA2 (Hsa)
- gata2b (GATA binding protein 2b): implicated via orthology, IEA based on GATA2 (Hsa) | marker via orthology, IEA based on GATA2 (Hsa)
- arpc1b (actin related protein 2/3 complex, subunit 1B): implicated via orthology, IEA based on ARPC1B (Hsa)
- gstm.2 (glutathione S-transferase mu tandem duplicate 2): implicated via orthology, IEA based on GSTM1 (Hsa)
- tnfa (tumor necrosis factor a (TNF superfamily, member 2)): marker via orthology, IEA based on TNF (Hsa)
- crebbpa (CREB binding lysine acetyltransferase a): implicated via orthology, IEA based on Crebbp (Mmu)
- mhc1zda (major histocompatibility complex class I ZDA): implicated via orthology, IEA based on HFE (Hsa)
- mhc1zca (major histocompatibility complex class I ZCA): implicated via orthology, IEA based on HFE (Hsa)
- plcb1 (phospholipase C beta 1): marker via orthology, IEA based on PLCB1 (Hsa) | implicated via orthology, IEA based on PLCB1 (Hsa)
- asxl1 (ASXL transcriptional regulator 1): implicated via orthology, IEA based on ASXL1 (Hsa), Asxl1 (Mmu); IEA based on ASXL1 (Hsa)
- sall4 (spalt-like transcription factor 4): implicated via orthology, IEA based on SALL4 (Hsa)
- gstt1b (glutathione S-transferase theta 1b): implicated via orthology, IEA based on GSTT1 (Hsa)
- plcb1l (phospholipase C beta 1-like): marker via orthology, IEA based on PLCB1 (Hsa) | implicated via orthology, IEA based on PLCB1 (Hsa)
- tet2 (tet methylcytosine dioxygenase 2): implicated via orthology, IEA based on TET2 (Hsa) | implicated, TAS (zdf20) PMID:25512612
- zrsr2 (zinc finger (CCCH type), RNA-binding motif and serine/arginine rich 2): implicated via orthology, IEA based on ZRSR2 (Hsa)
- mtrr (5-methyltetrahydrofolate-homocysteine methyltransferase reductase): implicated via orthology, IEA based on MTRR (Hsa)
- fas (Fas cell surface death receptor): marker via orthology, IEA based on FAS (Hsa)
- mhc1uma (major histocompatibility complex class I UMA): implicated via orthology, IEA based on HFE (Hsa)
- npm1b (nucleophosmin 1b): implicated via orthology, IEA based on Npm1 (Mmu)
- slc22a5 (solute carrier family 22 member 5): marker via orthology, IEA based on SLC22A5 (Hsa)
- gstp1.2 (glutathione S-transferase pi 1.2): implicated via orthology, IEA based on GSTP1 (Hsa)
- zgc:194990 (zgc:194990): implicated via orthology, IEA based on MEFV (Hsa)
- cdkn2 (cyclin dependent kinase inhibitor 2): implicated via orthology, IEA based on CDKN2B (Hsa); IEA based on CDKN2A (Hsa)
- mybl2b (MYB proto-oncogene like 2b): implicated via orthology, IEA based on Mybl2 (Mmu)
- mdm2 (MDM2 proto-oncogene): implicated via orthology, IEA based on MDM2 (Hsa)
- crebbpb (CREB binding lysine acetyltransferase b): implicated via orthology, IEA based on Crebbp (Mmu)
- mybl2a (MYB proto-oncogene like 2a): implicated via orthology, IEA based on Mybl2 (Mmu)
- slc22a21 (solute carrier family 22 member 21): marker via orthology, IEA based on SLC22A5 (Hsa)
- prpf8 (pre-mRNA processing factor 8): implicated via orthology, IEA based on PRP8 (Sce)
- samd9l (sterile alpha motif domain containing 9 like): implicated via orthology, IEA based on Samd9l (Mmu)
- egr1 (early growth response 1): implicated via orthology, IEA based on Egr1 (Mmu)
- si:ch211-114c12.5 (si:ch211-114c12.5): implicated via orthology, IEA based on MEFV (Hsa)
- gstt1a (glutathione S-transferase theta 1a): implicated via orthology, IEA based on GSTT1 (Hsa)
- cflara (CASP8 and FADD like apoptosis regulator a): marker via orthology, IEA based on CFLAR (Hsa)
- tp53 (tumor protein p53): implicated via orthology, IEA based on TP53 (Hsa)
- zfpm2a (zinc finger protein, FOG family member 2a): implicated via orthology, IEA based on ZFPM2 (Hsa)
- tert (telomerase reverse transcriptase): marker via orthology, IEA based on TERT (Hsa)
- atg7 (ATG7 autophagy related 7 homolog (S. cerevisiae)): implicated via orthology, IEA based on Atg7 (Mmu)
- gnb1a (G protein subunit beta 1a): implicated via orthology, IEA based on GNB1 (Hsa)
- ezh2 (enhancer of zeste 2 polycomb repressive complex 2 subunit): implicated via orthology, IEA based on EZH2 (Hsa)
- npm1a (nucleophosmin 1a): implicated via orthology, IEA based on Npm1 (Mmu)

Further genes annotated to more specific terms (37):
- abcb7 (ATP binding cassette subfamily B member 7)
- adh5 (alcohol dehydrogenase 5)
- alas2 (5'-aminolevulinate synthase 2)
- atrx (ATRX chromatin remodeler)
- c3a.1 (complement C3a, tandem duplicate 1)
- c3a.2 (complement C3a, tandem duplicate 2)
- c3a.3 (complement C3a, tandem duplicate 3)
- c3a.4 (complement C3a, tandem duplicate 4)
- c3a.6 (complement C3a, tandem duplicate 6)
- c3b.1 (complement C3b, tandem duplicate 1)
- c3b.2 (complement C3b, tandem duplicate 2)
- c5 (complement C5)
- calr (calreticulin)
- calr3a (calreticulin 3a)
- cxcr4a (C-X-C motif chemokine receptor 4a)
- cxcr4b (C-X-C motif chemokine receptor 4b)
- glrx5 (glutaredoxin 5 homolog (S. cerevisiae))
- hscb (HscB mitochondrial iron-sulfur cluster cochaperone)
- hspa9 (heat shock protein family A (Hsp70) member 9)
- lars2 (leucyl-tRNA synthetase 2, mitochondrial)
- mhc2d8.45b1 (major histocompatibility complex class II d8.45b1)
- mhc2daa (major histocompatibility complex class II DAA gene)
- mhc2dab (major histocompatibility complex class II DAB gene)
- mhc2dbb (major histocompatibility complex class II DBB gene)
- mhc2dcb (major histocompatibility complex class II DCB gene)
- mhc2dga (major histocompatibility complex class II DGA gene)
- mhc2dgb (major histocompatibility complex class II DGB gene)
- piga (phosphatidylinositol glycan anchor biosynthesis, class A)
- pigt (phosphatidylinositol glycan anchor biosynthesis, class T)
- pus1 (pseudouridine synthase 1)
- si:busm1-194e12.8 (si:busm1-194e12.8)
- slc25a38a (solute carrier family 25 member 38a)
- slc25a38b (solute carrier family 25 member 38b)
- tbxas1 (thromboxane A synthase 1 (platelet))
- trnt1 (tRNA nucleotidyl transferase, CCA-adding, 1)
- yars2 (tyrosyl-tRNA synthetase 2, mitochondrial)
- zgc:123107 (zgc:123107)
